Organism: Homo sapiens
Source: Enrichr library CellMarker Augmented 2021
Set type: marker genes of a cell type
Resource: http://biocc.hrbmu.edu.cn/CellMarker/

Genes (99):
ALOX5AP, PIK3CG, ARHGAP30, MYO1G, LAPTM5, NCKAP1L, CORO1A, S1PR4, IKZF1, P2RY8, CD300A, SLAMF6, PARVG, PLEK, SLA, CD3E, ARHGAP9, PTPRCAP, P2RY10, GPR174, IRF8, TMC8, CD247, RASAL3, CD53,
PTPRC, NCF1C, TAGAP, GRAP, TIPE2, C1orf162, GPR183, SASH3, ARHGAP25, MFNG, SH2D3C, TRAC, HCST, TNFSF8, SLAMF1, CXCR4, GIMAP4, WAS, CD37, CYTIP, GMFG, ZAP70, MYO1F, KCNA3, TRAF3IP3,
TBX21, ARHGAP4, CD5, SNX20, TRAT1, PSTPIP1, FGD3, SIT1, OSM, ITGAL, CD48, CD2, GIMAP5, CD244, GPR65, IL2RG, DPEP2, LTB, NKG7, CEACAM21, AOAH, ST8SIA4, DOK2, CXorf65, CYTH4,
CD79B, JAML, TBC1D10C, IL10RA, PIK3R5, LCP2, TRGC2, MAP4K1, SAMSN1, CCL4, RHOH, GIMAP7, NCF4, RNASE6, LY86, AIF1, FGR, NCF1B, RCSD1, TRBC1, SELL, BIN2, CD52, CD69

Set: Definitive Endoderm cell:Germ
